Gene set: MRPS25
Species: Homo sapiens
Database: Harmonizome dataset Pathway Commons Protein-Protein Interactions
Description: mitochondrial ribosomal protein S25. Mammalian mitochondrial ribosomal proteins are encoded by nuclear genes and help in protein synthesis within the mitochondrion. Mitochondrial ribosomes (mitoribosomes) consist of a small 28S subunit and a large 39S subunit. They have an estimated 75% protein to rRNA composition compared to prokaryotic ribosomes, where this ratio is reversed. Another difference between mammalian mitoribosomes and prokaryotic ribosomes is that the latter contain a 5S rRNA. Among different species, the proteins comprising the mitoribosome differ greatly in sequence, and sometimes in biochemical properties, which prevents easy recognition by sequence homology. This gene encodes a 28S subunit protein. A pseudogene corresponding to this gene is found on chromosome 4. [provided by RefSeq, Jul 2008] (NCBI Entrez Gene Database, 64432)
Link: http://www.ncbi.nlm.nih.gov/gene/64432
Set type: interacting protein
Association: protein-protein associations from low-throughput or high-throughput protein-protein interaction data
Measurement: association by data aggregation

Genes (316):
AARS2, AASS, ABCB7, ACAD9, ACADVL, ACOT9, ACTBL2, AFG3L2, AGK, AIFM1, ALDH18A1, ALDH1B1, ALDH1L2, ALDH2, ALDH3A2, AP2M1, ARL1, ARMC10, ATAD3A, ATAD3B, ATP12A, ATP5F1A, ATP5F1B, ATP5F1C, ATP5MF,
ATP5MG, ATP5PB, ATP5PD, C1QBP, CAND1, CANX, CDC37, CDK5RAP3, CEP76, CHCHD1, CLEC4M, CLPX, COPS5, COQ8A, COX4I1, CPSF6, CPT2, DAP3, DBT, DDX28, DDX56, DHX30, DLD, DNAJA3, DNAJB12,
ECH1, ECI1, EEF1A1, EGFR, ERAL1, ERBB3, ERLIN2, ETFA, FAAH, FAHD1, FAM234A, FARS2, FASTKD1, FASTKD2, FECH, FLAD1, FLOT2, FOLH1, GADD45GIP1, GLDC, GLUD1, GRB2, GRPEL1, GRSF1, GTPBP10,
H2AC13, HADHA, HARS2, HDHD5, HK1, HNRNPA2B1, HNRNPAB, HNRNPDL, HSD17B10, HSP90AA1, HSP90AB1, HSPA1B, HSPA5, HSPA8, HSPA9, HSPB1, HSPD1, IGF2BP2, IMMT, IMPDH2, INPP5D, IRAG1, IRAK2, ISCA1, KARS1,
KBTBD3, KRT10, LAMTOR1, LETM1, LMNA, LONP1, LRPPRC, MALSU1, MCAT, MCCC2, MCU, ME2, METTL17, MMAB, MME, MMUT, MOV10, MRM1, MRM3, MRPL1, MRPL10, MRPL11, MRPL12, MRPL13, MRPL14,
MRPL15, MRPL16, MRPL17, MRPL18, MRPL19, MRPL2, MRPL20, MRPL21, MRPL22, MRPL24, MRPL27, MRPL28, MRPL3, MRPL32, MRPL37, MRPL38, MRPL39, MRPL4, MRPL40, MRPL41, MRPL43, MRPL44, MRPL45, MRPL46, MRPL47,
MRPL48, MRPL49, MRPL50, MRPL51, MRPL54, MRPL55, MRPL58, MRPL9, MRPS10, MRPS11, MRPS14, MRPS15, MRPS16, MRPS17, MRPS18A, MRPS18B, MRPS2, MRPS21, MRPS22, MRPS23, MRPS24, MRPS26, MRPS27, MRPS28, MRPS30,
MRPS31, MRPS34, MRPS35, MRPS5, MRPS6, MRPS7, MRPS9, MRRF, MTDH, MTG1, MTHFD1, MTIF2, MTPAP, MTRES1, MYH9, NDUFA10, NDUFA13, NDUFA9, NDUFAF3, NDUFB4, NDUFS1, NDUFS2, NDUFS3, NDUFS8, NDUFV1,
NGRN, NHERF1, NIPSNAP1, NME4, NNT, NOA1, NOLC1, NRF1, NSUN4, NUCKS1, OAT, OPA1, OXA1L, PARS2, PCCB, PCNA, PDIA5, PDK3, PGAM5, PHB1, PHB2, PIK3CA, PIK3CB, PIK3R1, PIK3R2,
PIK3R3, PMPCA, PMPCB, PNPT1, POLDIP2, POLRMT, PON2, POTEH, POTEKP, PRDX4, PRDX5, PRORP, PTCD1, PTCD3, PUS1, PUSL1, PYCR2, RAP2B, RARS2, RBFA, RBM39, RCC1L, RPL30, RPS10, RPS23,
RPUSD3, RPUSD4, RUVBL1, RUVBL2, SACK1F, SARS2, SDF4, SDHA, SFXN1, SHC1, SHMT2, SLC16A1, SLC25A1, SLC25A10, SLC25A11, SLC25A12, SLC25A13, SLC25A18, SLC25A3, SLC25A4, SLC25A5, SLC25A6, SLIRP, SRSF11, SSBP1,
SSR4, STOML2, SUCLA2, SUCLG1, SUCLG2, SUPV3L1, TARS2, TEFM, TFAM, TFB1M, TFB2M, THNSL1, TIMM21, TM9SF1, TMLHE, TMT1A, TNPO1, TOP1, TP53, TRAP1, TRMT10C, TRUB2, TSFM, TUBB8, TUBGCP3,
TUFM, TWNK, UBAC2, UBC, UQCRC1, UQCRC2, UQCRFS1, UTRN, VARS2, VDAC1, VDAC2, VDAC3, XRCC5, YARS2, YME1L1, ZMPSTE24
